Organism: Rattus norvegicus
Source: Rat Genome Database Pathway Ontology annotations
Evidence codes: IDA direct assay; IEA electronic annotation

Genes annotated directly (1):
- Nod2 (nucleotide-binding oligomerization domain containing 2): IDA PMID:16973131; IEA from KEGG

Genes annotated directly: IEA from KEGG (46):
Nfkbib, Hsp90b1, Pstpip1, Casp8, Card6, Mapk13, Casp1, Mefv, Mapk12, Ikbkg, Birc3, Nod1, Mapk8, Il1b, Il18, Cxcl1, Map3k7, Traf6, Mapk10, Nlrp1a, Ripk2, Ikbkb, Nfkb1, Chuk, Nfkbia,
Sugt1, Naip5, Mapk14, Pycard, Ccl12, Mapk9, Nlrp3, Mapk11, Rela, Il6, Ccl5, Nlrp1b, Cxcl2, Hsp90aa1, Hsp90ab1, Birc2, Xiap, Mapk1, Mapk3, Card9, Tnf

Pathway: NOD-like receptor signaling pathway
NOD-like receptors are cytosolic proteins that recognize components of bacterial peptidoglycans. The signaling cascades they set in motion lead to the expression of inflammatory mediators.
Identifier: PW:0000817
Parent terms: is a pattern recognition receptor mediated signaling pathway
